Organism: Homo sapiens
Source: ChEA3 tissue library, muscle
Content: genes co-expressed with the factor in samples of this tissue

Co-expressed genes (300):
MRPL28, FLOT2, RNF208, PQBP1, BCAT2, HMCES, CCDC106, MTATP8P2, PEMT, PRDX5, MLST8, GNG5, SYNGR1, MRPL4, TMUB1, HSD17B10, SURF2, RHOD, AGPAT1, GET4, MRPL12, RNF167, WASHC1, PEX14, IDH3G,
FBXL15, HCRT, MPV17L2, CLPP, COMTD1, MRPS34, HSPBP1, TCEA2, VAMP2, CDC34, SLC25A23, MT-ATP6, AAAS, HMBS, DNAJC4, GTF3C5, NT5C, RP9, PCBD1, ECI1, TIMM17B, OTUB1, PNKD, PTOV1, ERAL1,
GADD45GIP1, NAXE, CHMP4B, MLF2, RNF5, TMEM205, CALM3, HSPB1, PAF1, ZFYVE19, ZNF444, EMD, VPS28, PIN1, TBC1D25, FIZ1, PRDX2, FO538757.1, DMAC2, NAA10, COX6B1, KPTN, RBM42, MCRS1, ACTMAP,
ATP5MF, ZFTRAF1, CITED4, GSK3A, CDIP1, WASH3P, FDX2, TMEM147, ZNF580, TMEM141, TRAPPC6A, MPND, FLOT1, FAU, METTL26, MT-ND4, RAB11B, CIB2, SCAND1, SDR39U1, CUEDC2, CERS1, SAT2, ROGDI, FAM50A,
RALY, CTD-2369P2.12, PPP5C, AIFM1, SMARCD3, PIGU, MRPL2, PAXX, NKIRAS2, LYPLA2, MRPS26, DCAF15, SARS2, DGCR6L, TAF6, UBALD1, CCDC107, COX4I1, WDR18, TUSC2, COMMD7, PPIF, TFPT, CSNK2B, SPATC1L,
RABL6, MCAT, GTF2H4, NME3, DCXR, EEFSEC, DDT, PDLIM1, BANF1, COPS6, ATP6V0C, SGTA, TST, PMVK, NDUFA13, NSUN5, GCAT, RAB24, PTPA, AURKAIP1, SAMD10, NDUFS8, ANTKMT, GLI4, TSR2,
SSNA1, ELP5, DCTN3, TSR3, SLC33A2, PRCC, RABGGTA, SAC3D1, TAB1, HGH1, ATP5MC2, ATP6V0B, FAM241B, PHB1, CIAO2B, ZNF764, MTHFS, TPRN, SURF1, CDK16, POLR2J, DTNBP1, NDUFB8, FLYWCH2, NDUFA8,
GARIN5A, UBE2R2, CDK11B, BAK1, ARL2, CNPPD1, GPS1, MRPL10, USP21, DXO, DCTPP1, INTS15, FAM234A, ZNF787, ZGLP1, ATP5IF1, BCS1L, TMED1, RHOT2, TRAPPC1, SHARPIN, TUFM, HRAS, FRS3, PELP1,
BAG6, THEM6, SLC35A4, ARF5, CMTM5, POLD2, PSMC5, RFNG, PMPCA, PTDSS2, SNU13, MED16, NDUFA11, TELO2, COASY, QARS, ASIC3, MT-CO2, CTF1, TXN2, PTGES2, TUBG1, ABHD14A, PFDN6, SCAMP3,
CHMP2A, RING1, EDF1, ACAA1, UBE2M, ZNF777, VEGFB, EMC6, PGAP2, ARL6IP4, PPOX, CISD3, XRCC1, DUS1L, MRPS12, MRPL38, FAHD2A, COX8A, PAK4, MAD2L2, UBL7, WBP2, REEP2, PIP4P1, ANAPC2,
RHBDD3, NDUFS6, OXLD1, AL513523.1, AL513523.2, NDUFAF3, ZNF319, JTB, CTB-50L17.10, ERI3, FOXRED1, TMEM86B, MRPS11, CHCHD6, HIGD2A, APBB1, TAF6L, NUDT16L1, LAMTOR1, NSUN5P2, FAM3A, RNPS1, MICOS13, UBXN1, CLPTM1,
MRPL41, SLC35B1, SNRPC, GRHPR, TEAD3, TMEM161A, MT-ND2, TMEM222, POLE4, SIGIRR, NUTF2, ATP5F1D, VPREB3, TMEM88, MTATP6P1, MAP2K2, ATG4B, ENTPD6, NPPB, PNMT, RANGRF, NUBP1, PARS2, LRRC24, RASGRP2

Transcription factor: HSFX2 (heat shock transcription factor family, X-linked 2)
